cGMP-dependent protein kinase activity (GO:0004692)
Mus musculus, miEAA, GO Annotations indirect mature

microRNAs (1):
mmu-miR-3960
